Organism: Macaca mulatta
Source: Gene Ontology annotations
Aspect: biological process
Evidence codes: IBA biological aspect of ancestor; IEA electronic annotation

Genes annotated directly: involved in, IBA; IEA (13):
VPS26B, RIC1, UBE2O, SNX5, DENND5A, VPS51, TBC1D10C, RGP1, PHETA2, VPS26A, TBC1D17, TBC1D5, DENND2A

Genes annotated directly: involved in, IEA (25):
- VPS50 (VPS50 subunit of EARP/GARPII complex)
- RAB7A (RAB7A, member RAS oncogene family)
- VAMP3 (vesicle associated membrane protein 3)
- SNX8 (sorting nexin 8)
- TBC1D10B (TBC1 domain family member 10B)
- GBF1 (golgi brefeldin A resistant guanine nucleotide exchange factor 1)
- PLEKHA3 (pleckstrin homology domain containing A3)
- CLTCL1 (clathrin heavy chain like 1)
- CLN5 (CLN5 lysosomal BMP synthase)
- GCC2 (GRIP and coiled-coil domain containing 2)
- STX5 (syntaxin 5)
- STX16 (syntaxin 16)
- RNF126 (ring finger protein 126)
- SORL1 (sortilin related receptor 1)
- YKT6 (YKT6 v-SNARE homolog)
- PLEKHA8 (pleckstrin homology domain containing A8)
- DCTN1 (dynactin subunit 1)
- PIKFYVE (phosphoinositide kinase, FYVE-type zinc finger containing)
- RHOBTB3 (Rho related BTB domain containing 3)
- VPS29 (VPS29 retromer complex component)
- ARL1 (ADP ribosylation factor like GTPase 1)
- TRIM27 (tripartite motif containing 27)
- CLTC (clathrin heavy chain)
- GGA1 (golgi associated, gamma adaptin ear containing, ARF binding protein 1)
- TMF1 (TATA element modulatory factor 1)

Genes annotated directly: involved in, IEA; IBA (12):
STX10, SNX1, STX6, VPS53, ANKFY1, VTI1A, TBC1D10A, TBC1D23, VPS35, SNX6, SNX2, VPS54

Genes annotated directly: involved in, IBA (22):
DOP1A DOP1B EVI5 HEATR5A HEATR5B LEPROTL1 LOC719082 MON2 PREPL RAB41 RAB6B RAB9A RAB9B SLC66A2 SNX32 TMEM50A TMEM50B TMEM87A VPS52 VTI1B WASHC1 WIPF3

Further genes annotated to more specific terms (17):
A0A1D5RHB2, BLTP3A, BLTP3B, EHD3, RAB14, RAB6A, RAB7B, RBSN, RUFY1, SGSM2, SNX12, SNX3, TBC1D14, TRAPPC10, TRAPPC2, TRAPPC2L, TRAPPC9

GO term: retrograde transport, endosome to Golgi
The directed movement of membrane-bounded vesicles from endosomes back to the trans-Golgi network where they are recycled for further rounds of transport.
Identifier: GO:0042147
Synonyms: retrograde (endosome to Golgi) transport
Parent terms: is a endosomal transport; is a cytosolic transport
Child terms with annotated genes: early endosome to Golgi transport (15); late endosome to Golgi transport (5); recycling endosome to Golgi transport (2)
